Relations of Homo sapiens CASZ1 in MSigDB transcription factor motif sets, through Pathway Commons

CASZ1 has its expression controlled by BPTF; CEBPG; GATA1; GATA6; HNF1A; IRF1; IRF2; IRF7; LEF1; LHX3; MAZ; MEF2A; NFE2L1; NR3C1; PGR; POU2F1; POU6F1; RREB1; SREBF1; TCF3; ZIC2; ZIC3.